glutathione catabolic process
Sus scrofa, Gene Ontology annotations

The chemical reactions and pathways resulting in the breakdown of glutathione, the tripeptide glutamylcysteinylglycine, which acts as a coenzyme for some enzymes and as an antioxidant in the protection of sulfhydryl groups in enzymes and other proteins.

Identifier: GO:0006751
Synonyms: glutathione breakdown; glutathione catabolism; glutathione degradation
Parent terms: is a glutathione metabolic process; is a modified amino acid catabolic process; is a sulfur compound catabolic process
Aspect: biological process
Evidence codes: IBA biological aspect of ancestor; IEA electronic annotation; ISS sequence or structural similarity

Genes annotated directly (8):
- OPLAH (5-oxoprolinase, ATP-hydrolysing): involved in, IBA; IEA
- GGT7 (gamma-glutamyltransferase 7): involved in, IEA; IBA
- CNDP2 (carnosine dipeptidase 2): involved in, IEA
- CHAC1 (ChaC glutathione specific gamma-glutamylcyclotransferase 1): involved in, IEA; IBA
- DPEP1 (dipeptidase 1): involved in, IEA; ISS
- CHAC2 (ChaC glutathione specific gamma-glutamylcyclotransferase 2): involved in, IEA
- GGT5 (gamma-glutamyltransferase 5): involved in, IEA
- GGT1 (gamma-glutamyltransferase 1): involved in, IEA; IBA; ISS
